PADI2 (Homo sapiens): relations recorded in MSigDB transcription factor motif sets

PADI2 has its expression controlled by REPIN1; SRF; TFAP4.